Organism: Caenorhabditis elegans
Source: Gene Ontology annotations
Aspect: biological process
Evidence codes: IMP mutant phenotype

Genes annotated directly (9):
- daf-25 (Dauer abnormal formation protein 25): involved in, IMP (has input daf-11) PMID:21124868
- dpy-23 (AP-2 complex subunit mu): involved in, IMP (has input osm-9; has input srbc-66; has input odr-10) PMID:22342749; IMP PMID:31259686
- hgrs-1 (Hepatocyte growth factor-regulated tyrosine kinase substrate): involved in, IMP (has input pkd-2) PMID:17581863
- odr-1 (guanylate cyclase): involved in, IMP PMID:31259686
- odr-4 (Odorant response abnormal protein 4): involved in, IMP (has input odr-8; occurs in AWA) PMID:24603482
- odr-8 (Ufm1-specific protease): involved in, IMP (has input str-112; occurs in AWA; has input str-113; occurs in AWA; has input odr-8) PMID:24603482
- rpi-2 (Protein XRP2): involved in, IMP (has input odr-3) PMID:25422369
- tax-6 (Serine/threonine-protein phosphatase 2B catalytic subunit): involved in, IMP (has input pkd-2) PMID:16481400
- tub-1 (Tubby protein homolog 1): involved in, IMP PMID:31259686

Further genes annotated to more specific terms (6):
arl-13 daf-10 dct-14 K07C11.10 mks-5 unc-101

GO term: protein localization to non-motile cilium
A process in which a protein is transported to, or maintained in, a location within a non-motile cilium.
Identifier: GO:0097499
Parent terms: is a protein localization to cilium
Child terms with annotated genes: receptor localization to non-motile cilium (9)
